Organism: Mus musculus
Source: Enrichr library MGI Mammalian Phenotype Level 4 2024
Set type: genes associated with a phenotype
Resource: http://www.informatics.jax.org/

Genes (23):
- Nek1 (NIMA (never in mitosis gene a)-related expressed kinase 1)
- Sh2b1 (SH2B adaptor protein 1)
- Atr (ataxia telangiectasia and Rad3 related)
- Cga (glycoprotein hormones, alpha subunit)
- Atf2 (activating transcription factor 2)
- Csgalnact1 (chondroitin sulfate N-acetylgalactosaminyltransferase 1)
- Shisa2 (shisa family member 2)
- Chsy1 (chondroitin sulfate synthase 1)
- Tpo (thyroid peroxidase)
- Prop1 (paired like homeodomain factor 1)
- Pou1f1 (POU domain, class 1, transcription factor 1)
- Xrcc6 (X-ray repair cross complementing 6)
- Igf1 (insulin-like growth factor 1)
- Irs1 (insulin receptor substrate 1)
- Sh3pxd2b (SH3 and PX domains 2B)
- Ghrhr (growth hormone releasing hormone receptor)
- Wdr62 (WD repeat domain 62)
- Pappa (pregnancy-associated plasma protein A)
- Ghr (growth hormone receptor)
- Tshr (thyroid stimulating hormone receptor)
- Xrcc5 (X-ray repair complementing 5)
- Pbxip1 (pre B cell leukemia transcription factor interacting protein 1)
- Hmga2 (high mobility group AT-hook 2)

Gene set: Proportional Dwarf MP:0008974
